DPH6 (Saccharomyces cerevisiae): relations recorded in curated interaction databases

DPH6 interacts with CCT7 (IntAct) [PMID 19536198]; LSM1 (BioGRID) [PMID 23222640]; LSM8 (BioGRID) [PMID 10900456]; SSA1 (IntAct) [PMID 19536198].